DHRS12
Homo sapiens, Harmonizome dataset Pathway Commons Protein-Protein Interactions

dehydrogenase/reductase (SDR family) member 12. This gene encodes a member of the short-chain dehydrogenases/reductases (SDR) family, which has over 46,000 members. Members in this family are enzymes that metabolize many different compounds, such as steroid hormones, prostaglandins, retinoids, lipids and xenobiotics. Alternative splicing results in multiple transcript variants and protein isoforms. [provided by RefSeq, Jul 2012] (NCBI Entrez Gene Database, 79758)

Link: http://www.ncbi.nlm.nih.gov/gene/79758
Set type: interacting protein
Association: protein-protein associations from low-throughput or high-throughput protein-protein interaction data
Measurement: association by data aggregation

Genes (1):
H3-3A
